Acute myelocytic leukemia
Homo sapiens, miEAA, MNDR precursor

microRNAs (22):
hsa-mir-22, hsa-mir-941-1, hsa-mir-223, hsa-mir-221, hsa-mir-23b, hsa-mir-103a-2, hsa-mir-210, hsa-mir-23a, hsa-mir-125a, hsa-mir-27a, hsa-mir-320b-1, hsa-mir-320d-1, hsa-mir-130b, hsa-mir-222, hsa-mir-335, hsa-mir-142, hsa-mir-320c-1, hsa-mir-130a, hsa-mir-21, hsa-mir-199b, hsa-mir-27b, hsa-mir-424
